Organism: Homo sapiens
Source: Harmonizome dataset GO Biological Process Annotations 2023
Set type: biological process
Association: gene-biological process associations from curated gene annotations
Measurement: association by literature curation

Genes (43):
ANXA1, CALCA, CCL1, CCL11, CCL13, CCL14, CCL15, CCL16, CCL17, CCL18, CCL19, CCL2, CCL20, CCL21, CCL22, CCL23, CCL24, CCL25, CCL26, CCL3, CCL3L1, CCL4, CCL4L1, CCL5, CCL7,
CCL8, CTSG, CX3CL1, DEFB104A, FLT1, FOLR2, IL6, IL6R, LGALS3, MSMP, PDGFB, PTPRO, RPS19, S100A12, TNFRSF11A, TNFSF11, XCL1, XCL2

Set: monocyte chemotaxis
The movement of a monocyte in response to an external stimulus. (Gene Ontology, GO_0002548)
Link: http://amigo.geneontology.org/amigo/term/GO_0002548
